microRNA set: GACUAGA
Species: Arabidopsis thaliana
Database: miEAA, miRBase Seed family mature

microRNAs (1):
- ath-miR4240
